Seizure
Homo sapiens, Harmonizome dataset ClinVar Gene-Phenotype Associations 2025

Link: https://www.ncbi.nlm.nih.gov/medgen/C0036572
Set type: phenotype
Association: gene-phenotype associations by crowd-sourced curation
Measurement: genetic association by literature curation

Genes (116):
- ARFGEF1 (ARF guanine nucleotide exchange factor 1)
- PNKP (polynucleotide kinase 3'-phosphatase)
- RHOBTB2 (Rho related BTB domain containing 2)
- PRICKLE1 (prickle planar cell polarity protein 1)
- CACNA1A (calcium voltage-gated channel subunit alpha1 A)
- PURA (purine rich element binding protein A)
- ZSWIM6 (zinc finger SWIM-type containing 6)
- BCAP31 (B cell receptor associated protein 31)
- DNM1 (dynamin 1)
- HEXA (hexosaminidase subunit alpha)
- POMT1 (protein O-mannosyltransferase 1)
- PDCD10 (programmed cell death 10)
- KCNT2 (potassium sodium-activated channel subfamily T member 2)
- PCDH10 (protocadherin 10)
- GRIN2A (glutamate ionotropic receptor NMDA type subunit 2A)
- FRRS1L (ferric chelate reductase 1 like)
- ASXL1 (ASXL transcriptional regulator 1)
- CHD6 (chromodomain helicase DNA binding protein 6)
- OTOG (otogelin)
- SPAST (spastin)
- GABRA5 (gamma-aminobutyric acid type A receptor subunit alpha5)
- SCN9A (sodium voltage-gated channel alpha subunit 9)
- FGF12 (fibroblast growth factor 12)
- AKT3 (AKT serine/threonine kinase 3)
- HTRA1 (HtrA serine peptidase 1)
- CCND2 (cyclin D2)
- KCNA2 (potassium voltage-gated channel subfamily A member 2)
- GRIA3 (glutamate ionotropic receptor AMPA type subunit 3)
- GABRB2 (gamma-aminobutyric acid type A receptor subunit beta2)
- KCNMA1 (potassium calcium-activated channel subfamily M alpha 1)
- GABRG2 (gamma-aminobutyric acid type A receptor subunit gamma2)
- KCNQ2 (potassium voltage-gated channel subfamily Q member 2)
- MECP2 (methyl-CpG binding protein 2)
- PRRT2 (proline rich transmembrane protein 2)
- PNPO (pyridoxamine 5'-phosphate oxidase)
- SCN2A (sodium voltage-gated channel alpha subunit 2)
- SLC6A1 (solute carrier family 6 member 1)
- KCNK4 (potassium two pore domain channel subfamily K member 4)
- KCNH1 (potassium voltage-gated channel subfamily H member 1)
- ALG13 (ALG13 UDP-N-acetylglucosaminyltransferase subunit)
- PDHA1 (pyruvate dehydrogenase E1 subunit alpha 1)
- SYNGAP1 (synaptic Ras GTPase activating protein 1)
- PPP2R5D (protein phosphatase 2 regulatory subunit B'delta)
- SCO2 (synthesis of cytochrome C oxidase 2)
- EEF1A2 (eukaryotic translation elongation factor 1 alpha 2)
- PDHB (pyruvate dehydrogenase E1 subunit beta)
- ANKRD11 (ankyrin repeat domain 11)
- KCNQ3 (potassium voltage-gated channel subfamily Q member 3)
- PIK3CA (phosphatidylinositol-4,5-bisphosphate 3-kinase catalytic subunit alpha)
- CPT2 (carnitine palmitoyltransferase 2)
- CYFIP2 (cytoplasmic FMR1 interacting protein 2)
- GABRA1 (gamma-aminobutyric acid type A receptor subunit alpha1)
- SYN1 (synapsin I)
- MTOR (mechanistic target of rapamycin kinase)
- SZT2 (SZT2 subunit of KICSTOR complex)
- ALDH4A1 (aldehyde dehydrogenase 4 family member A1)
- WDR45 (WD repeat domain 45)
- TACC1 (transforming acidic coiled-coil containing protein 1)
- CDKL5 (cyclin dependent kinase like 5)
- ZNF41 (zinc finger protein 41)
- CUL4B (cullin 4B)
- NPRL3 (NPR3 like, GATOR1 complex subunit)
- DSCAM (DS cell adhesion molecule)
- KCNT1 (potassium sodium-activated channel subfamily T member 1)
- SLC25A22 (solute carrier family 25 member 22)
- PACS2 (phosphofurin acidic cluster sorting protein 2)
- GPRIN1 (G protein regulated inducer of neurite outgrowth 1)
- CHRNA1 (cholinergic receptor nicotinic alpha 1 subunit)
- PIGG (phosphatidylinositol glycan anchor biosynthesis class G (EMM blood group))
- LGI1 (leucine rich glioma inactivated 1)
- ACD (ACD shelterin complex subunit and telomerase recruitment factor)
- GABRB3 (gamma-aminobutyric acid type A receptor subunit beta3)
- SCN1A (sodium voltage-gated channel alpha subunit 1)
- ATM (ATM serine/threonine kinase)
- DHX37 (DEAH-box helicase 37)
- TRIM8 (tripartite motif containing 8)
- PIK3R2 (phosphoinositide-3-kinase regulatory subunit 2)
- TBC1D24 (TBC1 domain family member 24)
- PIGT (phosphatidylinositol glycan anchor biosynthesis class T)
- TUBA1A (tubulin alpha 1a)
- DEPDC5 (DEP domain containing 5, GATOR1 subcomplex subunit)
- ARX (aristaless related homeobox)
- SHANK3 (SH3 and multiple ankyrin repeat domains 3)
- PTEN (phosphatase and tensin homolog)
- ATP1A3 (ATPase Na+/K+ transporting subunit alpha 3)
- CLCN2 (chloride voltage-gated channel 2)
- NPC2 (NPC intracellular cholesterol transporter 2)
- TBR1 (T-box brain transcription factor 1)
- GNB1 (G protein subunit beta 1)
- PHGDH (phosphoglycerate dehydrogenase)
- FOXRED1 (FAD dependent oxidoreductase domain containing 1)
- KCNC1 (potassium voltage-gated channel subfamily C member 1)
- ZNF260 (zinc finger protein 260)
- CRADD (CARD and death domain containing adaptor protein)
- ZNF142 (zinc finger protein 142)
- ACYP1 (acylphosphatase 1)
- PPP3CA (protein phosphatase 3 catalytic subunit alpha)
- SPG7 (SPG7 matrix AAA peptidase subunit, paraplegin)
- STXBP1 (syntaxin binding protein 1)
- TSC1 (TSC complex subunit 1)
- DYNC1H1 (dynein cytoplasmic 1 heavy chain 1)
- NHLRC1 (NHL repeat containing E3 ubiquitin protein ligase 1)
- NDUFB3 (NADH:ubiquinone oxidoreductase subunit B3)
- HACE1 (HECT domain and ankyrin repeat containing E3 ubiquitin protein ligase 1)
- GRIN2B (glutamate ionotropic receptor NMDA type subunit 2B)
- CASK (calcium/calmodulin dependent serine protein kinase)
- KCNN2 (potassium calcium-activated channel subfamily N member 2)
- SLC2A1 (solute carrier family 2 member 1)
- KCNB1 (potassium voltage-gated channel subfamily B member 1)
- TRPM3 (transient receptor potential cation channel subfamily M member 3)
- SCN8A (sodium voltage-gated channel alpha subunit 8)
- ALDH7A1 (aldehyde dehydrogenase 7 family member A1)
- TANGO2 (transport and golgi organization 2 homolog)
- SMARCA4 (SWI/SNF related BAF chromatin remodeling complex subunit ATPase 4)
- KMT2D (lysine methyltransferase 2D)
- NEXMIF (neurite extension and migration factor)
